Organism: Danio rerio
Source: Gene Ontology annotations
Aspect: molecular function
Evidence codes: IEA electronic annotation

Genes annotated directly (1):
- rpusd2: enables, IEA

GO term: tRNA pseudouridine(31) synthase activity
Catalysis of the reaction: uridine(31) in tRNA = pseudouridine(31) in tRNA.
Identifier: GO:0160152
Parent terms: is a tRNA pseudouridine synthase activity
